# HOXA1 (homeobox A1)

Organism: Homo sapiens
Source: ChEA3 tissue library, osteoblast
Content: genes co-expressed with the factor in samples of this tissue

Co-expressed genes (299):
HOXA7, HOXC8, HOXA2, HOXC4, HOXC9, HOXA9, HOXA3, HOXC6, HOXA4, SH3TC1, FGF7P1, HOXC5, ANKRD30BP1, CYP4F35P, HOXC10, HOXD8, NF1P11, HOXA5, SKAP2, EGFLAM, SRPK3, CD4, MT-ND4, NBEAP3, KCNS1,
AC009336.19, NBPF6, HOXD4, SH3BGR, RAC2, PPFIA4, DUXAP8, HOXD3, NRN1, ICAM2, MTND2P28, RP11-803A13.1, RP11-231C14.4, LLNLF-176F2.1, ROS1, MT-ATP6, LYPD6B, CCN6, SPAG17, RP11-757O6.6, BARX1, MYPN, LHX9, APOL1, ANKRD20A5P,
LA16C-60H5.7, GOLM1, RP11-274B21.2, NPIPB3, KRTAP1-5, HLA-DPA1, KRT8P13, GTF2IP20, TRIM54, DOK7, KCP, HOXB2, RELN, FAM157A, DMRTA2, NPIPA7, GTF2IP13, AL589743.1, RBM22P3, AGAP12P, RP11-206L10.2, MTND5P11, NPAS1, ILDR2, HLA-DPB1,
KLHL2P1, FST, MTATP6P1, ECM1, RP11-536C10.19, TNFSF18, NKX3-2, AC145212.2, CCDC188, SYT12, FOXG1, NECTIN4, BANK1, SCN8A, DCLK2, NLRP1, RP11-430C1.2, DOK3, HSPA12A, CCDC89, FOLR1, MT-CO1, ZNF117, ESAM, HCG4,
MT-ND5, CYCSP1, RP11-291L22.9, LDHAP4, SPDYE5, NFASC, RHOT1P1, COMP, DCDC2, RP11-496I2.5, AC098614.2, TEKT4P2, SPP1, DDO, IBSP, DUXAP9, ADAMTS16, MED15P6, RP11-34P13.15, TMEM14DP, CTSZ, PLEKHA7, RCN1P2, VN1R2, CH507-42P11.8,
AC016582.2, CTD-2342I9.1, RIPK3, RAPGEF3, LDOC1, TRPV2, ZNF23, FERD3L, EP400, C3orf80, MT-ND2, ATP5MGP2, RP11-146E13.5, RPH3AL, IRX3, EGR2, CCDC158, CCDC74A, NF1P6, FRG1BP, EVX1, COX7BP1, ZNF365, OSBPL3, MT-ND6,
CRMP1, HOXA6, RP11-347C12.1, RP11-34P13.16, TMEM255B, AC079922.2, RP11-761N21.2, RP3-437C15.1, CD74, CD68, SEMA3C, CCL28, SGIP1, ANKRD20A8P, ITGB2, RP11-166B2.1, PLA2G5, VAC14, MED15P1, RP11-411B10.5, KB-226F1.4, AC009302.2, SNAPC1, STXBP1, KRT31,
MT-CO3, BMP8B, THSD1, FAM47B, ASNSP4, HMGN2P23, RP11-481E4.1, HMGN2P3, OR7E101P, DOK1, GLB1L, VEGFB, RP11-834C11.12, RP11-334L9.1, HSD17B6, MTND2P9, CKS1BP3, AC243587.1, HMGN2P5, PTTG1IP, HRK, RP11-51F16.8, ABLIM2, TBX15, INA,
IQCJ, SNX18P26, SEC61A2, RP11-402P6.12, OR51J1, FRMD7, MTRNR2L4, CTC-512J14.7, IQSEC2, GS1-184P14.2, MTND6P4, FEM1AP2, GAS7, SNRPFP1, HOXA10, ATP6V1G2-DDX39B, KLHL3, RTKN2, MT-ND4L, ST8SIA4, CES1P1, KRT18P10, MAST3, RP11-1012A1.4, CENATAC,
AQP7P1, HLA-DRB1, SKINT1L, RP11-85G20.2, FDX1P1, PLEKHH2, ISLR2, AC108938.5, STARD5, RPS20P24, RPL36AP6, SAMD4B, RP11-568K15.1, HLA-DRB5, ZNF728, RTL5, PPP1R14BP3, RP11-326E7.1, SNHG28, RP11-819M15.2, RWDD4P2, SAMD12, RPS20P22, BHLHE40, RPL36AP39,
TAOK3, MAFIP, RP11-164C12.1, ZNF274, AP000619.6, AC092642.1, PRR7, RP11-713H12.1, LCNL1, ITPR3, CEP250, BCO2, MTCYBP18, VWA1, MAGEC3, ERV3-1, TAMALIN, FAM231D, UNC119, SNAPC4, NPIPA2, RP11-681N23.1, CTD-2021A8.3, VEGFC, ANKRD30B,
UPP1, MCOLN3, MAPRE2, SIL1, RPS26P34, RAB17, AJM1, SNORC, PPP2R2B, BAIAP2L1, MARVELD2, F8, NINJ2, GBA1, MED15P7, RP11-436H11.1, CTSB, AC024592.12, RERGL, RPS16P9, CFAP99, C5AR1, ZNF714, ATF6B
